Set: PMC10757641__F1
Species: Homo sapiens
Database: Harmonizome dataset PFOCR Pathway Figure Associations 2024
Description: G protein-coupled receptors and obesity (Pathway Figure Optical Character Recognition, )
Study: PMC10757641
Link: https://pfocr.wikipathways.org/figures/PMC10757641__F1.html
Set type: pathway
Association: protein-pathway associations extracted from figures in published literature
Measurement: association by literature curation

Genes (11):
AGRP, POMC, PYY, GHSR, GLP1R, GCGR, GIPR, MC4R, ARC, NTS, GIP
